Set: G62461SM
Species: Homo sapiens
Database: Enrichr library GlyGen Glycosylated Proteins 2022
Set type: proteins carrying a glycan
Resource: https://www.glygen.org/

Genes (60):
WFDC2, MMRN1, LAMP2, IL1R2, LUM, HPX, JCHAIN, PTPRF, CNTN4, EPO, KNG1, ANGPTL4, F12, APOD, OSMR, IL6ST, ADGRG6, ADGRF5, ERAP2, F5, PTPRC, SEMA4B, CD109, ACE2, CD163,
PTGDS, CFHR4, RELN, PCYOX1, MEGF8, APMAP, LTBP1, ITGA5, CD44, VNN1, CPB2, LOX, BCHE, ADA2, LGALS3BP, PLXNB2, HOXB3, C1RL, BST2, VCAN, MGAM, UMOD, COL6A3, HYOU1, FCGBP,
SERPINA6, FBN1, LRP1, LRG1, SLC3A2, INHBE, MERTK, TGFBR2, CACNA2D1, DPP4
